Organism: Gallus gallus
Source: Gene Ontology annotations
Aspect: molecular function
Evidence codes: IBA biological aspect of ancestor; IEA electronic annotation

Genes annotated directly (2):
- NMRK1: enables, IBA
- NMRK2: enables, IEA; IBA

GO term: ribosylnicotinamide kinase activity
Catalysis of the reaction: beta-nicotinamide D-riboside + ATP = beta-nicotinamide D-ribonucleotide + ADP + H+.
Identifier: GO:0050262
Synonyms: nicotinamide riboside kinase activity
Parent terms: is a kinase activity; is a phosphotransferase activity, alcohol group as acceptor
